# phosphoenolpyruvate carboxylase activity

Organism: Dictyostelium discoideum
Source: Gene Ontology annotations
Aspect: molecular function
Evidence codes: IBA biological aspect of ancestor; IEA electronic annotation

Catalysis of the reaction: phosphate + oxaloacetate = phosphoenolpyruvate + HCO3-.

Genes annotated directly (1):
- DDB_G0287723 (hypothetical protein): enables, IEA; IBA

Identifier: GO:0008964
Parent terms: is a phosphoenolpyruvate carboxykinase activity
